Disease: intrahepatic cholangiocarcinoma
Species: Xenopus tropicalis
Database: Alliance of Genome Resources disease annotations
Description: A cholangiocarcinoma that arises from the intrahepatic bile duct epithelium in any site of the intrahepatic biliary tree.
Identifier: DOID:4928
Synonyms: intrahepatic bile duct carcinoma; peripheral cholangiocarcinoma
Parent terms: is a cholangiocarcinoma
Child terms with annotated genes: Klatskin's tumor (5)
Evidence codes: IEA electronic annotation

Associated genes (24):
- runx1 (RUNX family transcription factor 1): marker via orthology, IEA based on RUNX1 (Hsa)
- lrp1b (LDL receptor related protein 1B): implicated via orthology, IEA based on LRP1B (Hsa)
- hsp90ab1 (heat shock protein 90kDa alpha family class B member 1): marker via orthology, IEA based on HSP90AB1 (Hsa)
- tep1 (telomerase associated protein 1): marker via orthology, IEA based on TEP1 (Hsa)
- fas (Fas cell surface death receptor): marker via orthology, IEA based on FAS (Hsa)
- foxp3 (forkhead box P3): implicated via orthology, IEA based on Foxp3 (Rno)
- becn1 (beclin 1, autophagy related): marker via orthology, IEA based on BECN1 (Hsa)
- LOC100497569 (galactoside 2-alpha-L-fucosyltransferase 2): marker via orthology, IEA based on FUT1 (Hsa), FUT2 (Hsa)
- kras (KRAS proto-oncogene, GTPase): implicated via orthology, IEA based on KRAS (Hsa); IEA based on Kras (Mmu)
- LOC100487812 (galactoside 2-alpha-L-fucosyltransferase 2): marker via orthology, IEA based on FUT1 (Hsa), FUT2 (Hsa)
- fut1 (fucosyltransferase 1 (H blood group)): marker via orthology, IEA based on FUT1 (Hsa), FUT2 (Hsa)
- arid1a (AT-rich interaction domain 1A): marker via orthology, IEA based on ARID1A (Hsa)
- bap1 (BRCA1 associated deubiquitinase 1): marker via orthology, IEA based on BAP1 (Hsa)
- pbrm1 (polybromo 1): marker via orthology, IEA based on PBRM1 (Hsa)
- rnf43 (ring finger protein 43): marker via orthology, IEA based on RNF43 (Hsa)
- pten (phosphatase and tensin homolog): marker via orthology, IEA based on PTEN (Hsa)
- faslg (Fas ligand): marker via orthology, IEA based on FASLG (Hsa)
- ptgds (prostaglandin D2 synthase): marker via orthology, IEA based on LCN2 (Hsa) | implicated via orthology, IEA based on Lcn2 (Rno)
- idh2 (isocitrate dehydrogenase 2 (NADP+), mitochondrial): implicated via orthology, IEA based on IDH2 (Hsa)
- fut2 (fucosyltransferase 2 (H blood group)): marker via orthology, IEA based on FUT1 (Hsa), FUT2 (Hsa)
- braf (B-Raf proto-oncogene, serine/threonine kinase): implicated via orthology, IEA based on BRAF (Hsa), Braf (Rno)
- idh1 (isocitrate dehydrogenase 1 (NADP+)): implicated via orthology, IEA based on IDH1 (Hsa)
- hsp90aa1 (heat shock protein 90kDa alpha family class A member 1): marker via orthology, IEA based on HSP90AA1 (Hsa)
- smad4 (SMAD family member 4): marker via orthology, IEA based on SMAD4 (Hsa)

Further genes annotated to more specific terms (3):
gata6 kmt2c prex2
